Set: lipid storage disease
Species: Homo sapiens
Database: Harmonizome dataset DISEASES Curated Gene-Disease Association Evidence Scores
Description: A lysosomal storage disease that involves the accumulation of harmful amounts of lipids (fats) in some of the body's cells and tissues. (Human Disease Ontology, DOID_9455)
Set type: disease
Association: gene-disease associations by integrating evidence from manual literature curation
Measurement: association by literature curation

Genes (30):
ABHD5, ARSA, ARSB, ASAH1, ATP13A2, CLN3, CLN5, CLN6, CLN8, CTSD, CTSF, CYP27A1, DNAJC5, GALC, GBA1, GLA, GLB1, GM2A, GRN, HEXA, HEXB, LIPA, MFSD8, NPC1, NPC2,
PPT1, PSAP, SMPD1, SUMF1, TPP1
